DisGeNET Gene-Phenotype Associations
Organism: Homo sapiens
Source: Harmonizome
Gene-phenotype associations sourced from curated repositories, GWAS catalogues, animal models and the scientific literature

Visual Phenomena: AQP4
Absent/Hypoplastic Coccyx: CDK13, FUCA1
Intermittent Fever: MTHFS, ST20-MTHFS
Early Balding: ANTXR1, APC
  Loss of scalp hair at an earlier than normal age. (Human Phenotype Ontology, HP_0002234)
Stricture Obstruction: MAGI1
Episodic Ataxia: UBR4
  A neuromuscular disease characterized by sporadic bouts of ataxia with or without continuous muscle movement. (Human Disease Ontology, DOID_963)
Lactescent Serum: LPL
Gastrointestinal Malrotation: BBS1, GATA6, ZDHHC24
Absence Attacks: FANCB, HLA-DQA1
Cold-Sensitive Myotonia: SCN4A
Meningeal Calcification: COL11A1
  Calcium deposition affecting the Meninges. (Human Phenotype Ontology, HP_0100250)
Craniofacial Pain: PENK, TAC1
Acquired Meningomyelocele: ALDH1A2, MTHFR, SOD1, SOD2
Linear Hyperpigmentation: FGFR1, MTOR, PORCN, SMO
Beta-Eeg: RAI1
Deep Dyslexia: LYST
Deep Pain: NGF
Rebound Insomnia: ADORA2A, GABRB3, LMX1B, MEIS1
Stiff Skin: FBN1, LMNA, PSMB8, SLC29A3, SMAD4, ZMPSTE24
  An induration (hardening) of the skin (Human Phenotype Ontology, HP_0030053)
Sharp Headache: CSF3, GNRH1, IFNA2, IL6, OXT
Peripapillary Atrophy: COL18A1, POMGNT1, SCAPER, TUB
Visuospatial Deficit: APOE
Vitreomacular Adhesion: AMD1, DECR1, ERG, PLXNA2, VEGFA
Nail Loss: HLA-C
Pathergy Reaction: CRP, ESR1, TNF
Spastic Paraplegia: SPAST
  Spasticity and weakness of the leg and hip muscles. (Human Phenotype Ontology, HP_0001258)
Joint Instability: CHST14, COMP, ZNF469
Scleral Abscess: EBP, NINL
Facial Hyperostosis: AKT1, AMER1, GJA1, PTDSS1
  Excessive growth (overgrowth) of the facial bones, that is of the facial skeleton. (Human Phenotype Ontology, HP_0005465)
Lester'S Sign: LMX1B
  A zone of darker pigmentation around the central part of the iris with a roughly cloverleaf or flower shape. (Human Phenotype Ontology, HP_0009781)
